abnormal fibroblast proliferation
Mus musculus (genes given as human orthologs), Harmonizome dataset MPO Gene-Phenotype Associations

anomaly in the ability of the a fibroblast cell population to undergo expansion by cell division (Mammalian Phenotype Ontology, MP_0011702)

Link: http://www.informatics.jax.org/searches/Phat.cgi?id=MP:0011702
Set type: phenotype
Association: gene-phenotype associations from phenotyping studies of knockout mice
Measurement: association by various assays depending on phenotype

Genes (102):
ACP1, ARHGAP1, ATM, BRCA1, BRCA2, BUB1, CACYBP, CBX2, CBX7, CD44, CDK7, CIRBP, CRIPTO, CTC1, DDX17, DNM1L, DOK1, DPH1, DSG2, EP300, FBXO4, FN1, FNDC3B, FNTB, GABPA,
GLRX3, HAT1, HDGFL2, HSPB1, HUS1, INCA1, ING1, IP6K2, ITGB1, JUN, JUND, KAT2A, KMT2A, LATS1, LIG1, LIG4, LMNA, LUM, LZTS1, MAP3K7, MAPK3, MASTL, MCM4, MCM8, MCM9,
MDM2, MED1, MED31, MIF, MIS18A, MYC, NBN, NCOA6, NONO, NPM1, PAK2, PATZ1, PDGFRB, PGGT1B, PHC2, PHF14, PIK3CA, PIK3CB, PML, POLB, PPP1R13L, PPP5C, PRMT6, PSME3, PTGES3,
PTK2, RAF1, RBL1, RBM3, RECQL, RHEB, RNF8, RPL29, SERTAD2, SIRT2, SKIL, SLC7A11, SMARCAL1, SP2, STAG1, STIP1, TADA3, TLN2, TLR4, TOP1MT, TP53, TXNRD1, TXNRD2, UIMC1, VCL,
WASL, YBX1
